Organism: Mus musculus
Source: miEAA, miRTarBase mature

microRNAs (1):
mmu-miR-541-5p

microRNA set: Cfl1
